Organism: Mus musculus
Source: miEAA, miRWalk GO mature

microRNAs (16):
mmu-let-7a-5p, mmu-miR-10b-5p, mmu-miR-124-3p, mmu-miR-126a-3p, mmu-miR-145a-5p, mmu-miR-181a-5p, mmu-miR-200a-3p, mmu-miR-203-3p, mmu-miR-24-3p, mmu-miR-26a-5p, mmu-miR-30e-5p, mmu-miR-324-3p, mmu-miR-425-5p, mmu-miR-7b-5p, mmu-miR-9-5p, mmu-miR-92a-3p

microRNA set: GO0009954 proximal distal pattern formation
